Organism: Homo sapiens
Source: Harmonizome dataset GO Biological Process Annotations 2023
Set type: biological process
Association: gene-biological process associations from curated gene annotations
Measurement: association by literature curation

Genes (8):
SLC16A10, SLC25A29, SLC36A4, SLC38A3, SLC38A5, SLC3A2, SLC7A5, SLC7A8

Gene list: aromatic amino acid transport
The directed movement of aromatic amino acids, amino acids with aromatic ring, into, out of or within a cell, or between cells, by means of some agent such as a transporter or pore. (Gene Ontology, GO_0015801)
Link: http://amigo.geneontology.org/amigo/term/GO_0015801
